Organism: Mus musculus
Source: MSigDB 2026.2.Mm, GO cellular component

Members (21):
Cacna1h, Scn2a, Scn11a, Scn4b, Cacna1i, Cacna1g, Nalf1, Unc80, Scn1b, Scn10a, Scn1a, Scn3b, Nalcn, Scn9a, Scn5a, Unc79, Scn7a, Scn3a, Scn8a, Scn4a, Scn2b

Gene set: GOCC_VOLTAGE_GATED_SODIUM_CHANNEL_COMPLEX
voltage-gated sodium channel complex
Exact source: GO:0001518
